cellular response to cobalt ion (GO:0071279)
Mus musculus, miEAA, GO Annotations indirect mature

microRNAs (3):
mmu-miR-221-3p, mmu-miR-210-5p, mmu-miR-335-5p
